Set: neurotransmission
Species: Homo sapiens
Database: Harmonizome dataset GeneRIF Biological Term Annotations
Set type: biological term
Association: gene-biological term associations from literature-supported statements describing functions of genes
Measurement: association by literature curation

Genes (62):
GAD1, GAD2, YWHAQ, CNR1, NPAS2, CACNA1A, CTSV, MTNR1A, CALCA, MTNR1B, SLC1A3, HTR2A, NPY, HBEGF, ACE, PI4K2A, GRIK2, RNF167, DISC1, SLC6A4, HRH3, COMT, SLC1A1, PHF1, ITPR2,
GRM7, BCHE, ADM, GAS7, HCRT, DRD4, PENK, FOXP2, KLF5, HTT, SEPTIN4, SLC12A2, DAO, TPH2, LEP, SLC6A3, HTR1A, DRD2, BDNF, ARHGEF11, PTK2B, DAOA, SLC12A1, SRC, SLC6A2,
DTNBP1, ANO1, SLC15A2, MAPT, RAF1, CHRNA7, TAC1, NCAM1, HTR6, SNCA, VAMP4, GRM3
